sensitive to etoposide
Schizosaccharomyces pombe, PomBase single-locus phenotype annotations

A phenotype observed in the vegetative growth phase of the life cycle in which cells show increased sensitivity to etoposide. Cells stop growing (and may die) at a concentration of etoposide that allows wild type cells to grow.

Identifier: FYPO:0003858
Synonyms: hypersensitive to etoposide; sensitive to etoposide during vegetative growth
Parent terms: is a increased sensitivity to chemical during vegetative growth

Genes whose perturbation gives this phenotype (20):
- ctp1 (CtIP family endonuclease): ctp1delta (deletion, cell growth assay) PMID:28552615
- cul4 (CLRC complex subunit, cullin 4): cul4+ (wild_type, Overexpression, cell growth assay) PMID:21340088
- dbl8 (ATP-dependent RNA helicase Dbl8): dbl8delta (deletion, cell growth assay) PMID:21340088
- dbp5 (ATP-dependent RNA helicase Dbp5): dbp5+ (wild_type, Overexpression, cell growth assay) PMID:21340088
- kex1 (serine carboxypeptidase): kex1+ (wild_type, Overexpression, cell growth assay) PMID:21340088
- mre11 (Mre11 nuclease): mre11delta (deletion, cell growth assay) PMID:28552615
- mug110 (protein mug110): mug110+ (wild_type, Overexpression, cell growth assay) PMID:21340088
- nvj2 (uncharacterized protein): nvj2+ (wild_type, Overexpression, cell growth assay) PMID:21340088
- pat1 (serine/threonine protein kinase Ran1/Pat1): pat1+ (wild_type, Overexpression, cell growth assay) PMID:21340088
- pdr16 (sec14 family protein): pdr16+ (wild_type, Overexpression, cell growth assay) PMID:21340088
- pfs2 (mRNA cleavage and polyadenylation specificity factor complex, WD repeat protein Pfs2): pfs2+ (wild_type, Overexpression, cell growth assay) PMID:21340088
- pmd1 (leptomycin transmembrane transporter Pmd1): pmd1delta (deletion, cell growth assay) PMID:21340088
- psy1 (plasma membrane SNARE Psy1): psy1+ (wild_type, Overexpression, cell growth assay) PMID:21340088
- rad50 (DNA repair protein Rad50): rad50delta (deletion, cell growth assay) PMID:28552615
- rad51 (RecA family recombinase RAD51): rad51+ (wild_type, Overexpression, cell growth assay) PMID:21340088
- rad52 (DNA recombination mediator Rad52 (previously Rad22)): rad52+ (wild_type, Overexpression, cell growth assay) PMID:21340088
- rrp2 (DNA translocase/ SUMO-targeted ubiquitin ligase E3): rrp2-DEAA (amino_acid_mutation, Not assayed or wild type, cell growth assay) PMID:28552615; rrp2delta (deletion, cell growth assay) PMID:28552615; rrp2deltaN360 (partial_amino_acid_deletion, Not assayed or wild type, cell growth assay) PMID:28552615; 3 more
- SPOM_SPBC26H8.13C (Siva family protein): SPBC26H8.13c+ (wild_type, Overexpression, cell growth assay) PMID:21340088
- top2 (DNA topoisomerase II): top2+ (wild_type, Overexpression, cell growth assay) PMID:21340088
- ucp3 (GTPase-activating protein Ucp3): ucp3+ (wild_type, Overexpression, cell growth assay) PMID:21340088
